# JAK2 (Janus kinase 2)

Organism: Homo sapiens
Source: KEA3, Cheng.KSIN library
Content: kinase-substrate interactions compiled by Cheng and colleagues

Substrates (38):
ABI2, ARHGEF1, CCR2, CHEK2, CTLA4, CTTN, EPOR, FGR, GAB2, GHR, GRB2, GRK5, GTF2I, H3C1, KHDRBS2, MAP3K5, MAP4K5, MAPK1, MAPK12, MAPK3, MAPK7, MED28, MTA1, NUP133, PAK1,
PDK1, PRKACA, PRMT5, RIPK3, SH2B1, SMAD3, SNCA, SNRPB, SOCS3, STAP2, STAT1, STAT3, STAT5A
